# acetate transport

Organism: Rattus norvegicus
Source: Gene Ontology annotations
Aspect: biological process
Evidence codes: IEA electronic annotation; ISO sequence orthology

The directed movement of acetate into, out of or within a cell, or between cells, by means of some agent such as a transporter or pore.

Genes annotated directly (1):
- Slc5a8 (solute carrier family 5 member 8): involved in, IEA; ISO

Identifier: GO:0006846
Parent terms: is a monocarboxylic acid transport
